Gene set: t30-blood-rna_female_8w
Species: Rattus norvegicus (genes given as human orthologs)
Database: Harmonizome dataset MoTrPAC Rat Endurance Exercise Training
Description: rat tissue sample identified by [tissue]_[sex]_[age in weeks] (Molecular Transducers of Physical Activity Consortium)
Set type: tissue sample
Association: gene-tissue sample association by differential expression of gene across tissue samples
Measurement: gene expression by RNA-seq

High expression (11):
- PGF (placental growth factor)
- GNS (glucosamine (N-acetyl)-6-sulfatase)
- SMARCB1 (SWI/SNF related BAF chromatin remodeling complex subunit B1)
- BPHL (biphenyl hydrolase like)
- CYP39A1 (cytochrome P450 family 39 subfamily A member 1)
- CYP26B1 (cytochrome P450 family 26 subfamily B member 1)
- ENO2 (enolase 2)
- SPTBN2 (spectrin beta, non-erythrocytic 2)
- MBOAT7 (membrane bound acylglycerophosphatidylinositol O-acyltransferase MBOAT7)
- NDUFA1 (NADH:ubiquinone oxidoreductase subunit A1)
- AQP11 (aquaporin 11)

Low expression (28):
AFM, AKR1D1, LRP3, AKR1C1, AGXT, GNMT, APOC4, CLDN3, ARHGEF19, ELN, PEX11A, SLC22A7, HSD17B6, ANGPTL3, AGXT2, DMGDH, CETN3, SPP2, SLC2A5, TMEM125, ALDH1B1, CPN1, MYO5B, MED22, SLC25A47,
SLC6A13, HABP2, NR1H4
